BC-3C
Homo sapiens, Enrichr library DepMap CRISPR GeneDependency CellLines 2023

Set type: genes whose CRISPR knockout reduces the fitness of a cancer cell line
Resource: https://depmap.org/

Genes (304):
AARS2 ABI1 ADAT2 ADAT3 AIFM1 AKR1B15 AKT1 ALDOC ALG10B ALG5 ALG6 ALG8 ALX3 ANKRD11 ANKRD49 AP1M1 ARF6 ARHGEF7 ARPC2 ASS1 ATP13A1 ATP5ME ATP5MG ATXN10 BAZ1B
BCAR1 BET1 BLTP2 BRAP BRD1 C17orf58 C18ORF21 C19orf25 C1D C1QTNF1 C1QTNF4 C2CD4D C9orf78 CA5A CAB39 CCDC43 CD2BP2 CDCP2 CDK6 CEP55 CERS2 CHCHD5 CIT CLDN19 CMIP
COASY COG2 COG5 COP1 COQ2 COX6B1 COXFA4 CPAMD8 CSH2 CTC1 CXCL2 CXXC1 DDX1 DET1 DNLZ DOCK5 DOLK DOLPP1 DPY30 DROSHA DYNC1LI2 EAF1 EGFR EIF5AL1 EIF5B
ELMO2 ELOVL1 ENPP7 ERCC6L ETAA1 EXOC8 FAM222A FAM229A FARS2 FERMT2 FIS1 FLCN FLII FOXK1 GANAB GET1 GJA3 GON4L GPAT2 GTF3C6 HAPLN2 HEMK2 HIGD2A HOXD13 HUS1
ICE2 IDH3A ILK IMMT IMPDH2 INHBE INS INTS10 INTS13 INTS14 ISCA1 ISYNA1 ITGAV ITGB5 KATNB1 KDM4A KIF14 KLF10 KLF16 KLF17 KLF5 KRT33A KRTAP4-8 KRTAP5-1 KRTAP5-3
LAMTOR4 LARS2 LCE1B LEMD2 LRRC37A3 MAEA MAPKAP1 MATN1 MED10 MED16 MED19 MED25 MED7 MESD METTL1 MICOS10 MICOS13 MIIP MIMS1 MIOS MLX MPP2 MPRIP MRPL12 MRPL17
MRPL24 MRPL28 MRPL46 MRPL48 MRPL51 MRPL58 MRPS15 MRPS17 MRPS26 MRPS27 MRPS35 MSL1 MTFMT NAA30 NAA38 NAA40 NCKAP1 NCOA4 NDE1 NDUFA13 NDUFA6 NDUFV1 NFE2L2 NKAPD1 NSMCE1
NSMCE2 NSUN4 NUP58 ODR4 OR4N2 OST4 PABIR1 PARL PARN PARS2 PCM1 PCNX3 PCSK9 PDCD6IP PDCL PDCL3 PI4KB PIF1 PIGH PIGU PIGY PIK3CA PIK3R4 PKN2 PMM2
PMVK POLR1G PPA2 PPARGC1B PRDM10 PTAR1 PTCD1 PTK2 PTPN1 PXN PYURF QRSL1 RAB10 RAB35 RAB6A RAB7A RABIF RANBP3 RASGRP2 RBSN RCC1L RCOR2 RELA RICTOR RIPK3
RNF123 RPIA RRAGC RTRAF SACK1D SAMD4B SCRT1 SEC62 SETD1B SFTA2 SHISAL2A SLC1A5 SLC25A26 SLC2A1 SLC3A2 SLC4A7 SNRNP48 SNRPA SPCS1 SPNS1 SRC SSBP3 SSR2 STN1 STRIP1
STT3A STX4 TAPT1 TBC1D28 TEN1 TFAP4 TGFBR1 TIPARP TKT TNNT2 TNPO1 TP63 TPRKB TRIP13 TRIT1 TRMT6 TRMT61A TSC22D2 TSEN34 TSLIG3B TUBB4B UBA5 UBE2H UFC1 UFL1
UFM1 UGP2 UNC50 UQCRQ UTP14A UXS1 VCL VEZT VMA21 VPS16 VPS26A VPS29 VPS45 VPS52 VPS53 VPS54 WAC WDR26 WDR59 WWTR1 YEATS2 ZC3H10 ZFP36L1 ZNF236 ZNF622
ZNF91 ZNRD2 ZSWIM8 ZW10
